# nucleoside catabolic process

Organism: Xenopus laevis
Source: Gene Ontology annotations
Aspect: biological process
Evidence codes: IEA electronic annotation

The chemical reactions and pathways resulting in the breakdown of any one of a family of organic molecules consisting of a purine or pyrimidine base covalently bonded to a sugar ribose (a ribonucleoside) or deoxyribose (a deoxyribonucleoside).

Genes annotated directly (1):
- upp1.L (uridine phosphorylase 1 L homeolog): acts upstream of or within, IEA

Further genes annotated to more specific terms (5):
- upp2.L (uridine phosphorylase 2 L homeolog)
- ada2.L (adenosine deaminase 2 L homeolog)
- ada.S (adenosine deaminase S homeolog)
- ada2.S (adenosine deaminase 2 S homeolog)
- upp2.S (uridine phosphorylase 2 S homeolog)

Identifier: GO:0009164
Synonyms: nucleoside breakdown; nucleoside catabolism; nucleoside degradation
Parent terms: is a nucleoside metabolic process; is a nucleobase-containing small molecule catabolic process; is a glycosyl compound catabolic process
Child terms with annotated genes: purine nucleoside catabolic process (3); ribonucleoside catabolic process (5); pyrimidine nucleoside catabolic process (2)
